Organism: Homo sapiens
Source: singleCellBase
Tissue: Breast

Markers, PMID 29091754 (5):
KRT14, KRT17, KRT5, KRT6A, KRT6B

Markers, PMID 32790115 (2):
KRT14, KRT5

Cell type: Basal cells, Breast
Papers: A Targetable EGFR-Dependent Tumor-Initiating Program in Breast Cancer | Stromal cell diversity associated with immune evasion in Human triple-negative breast cancer
